Organism: Homo sapiens
Source: Enrichr library Rummagene transcription factors
Set type: gene sets mined from supplementary tables of open-access papers
Resource: https://rummagene.com/

Genes (251):
ABAT, ABCC1, ABCG2, ACACA, ACHE, ACP3, ADH1A, ADH1B, ADH1C, ADIPOQ, ADRA1B, ADRA1D, ADRA2A, ADRA2C, ADRB1, ADRB2, AHR, AHSA1, AKR1B1, AKR1C1, AKR1C2, AKR1C3, AKR1C4, AKT1, ALOX5,
APOB, AR, ATP5F1B, BAD, BAX, BBC3, BCHE, BCL2, BCL2L1, BIRC5, CA2, CACNA1S, CALM2, CASP3, CASP8, CASP9, CAT, CAV1, CCL2, CCNA2, CCNB1, CCND1, CD14, CD40LG, CDK1,
CDK2, CDK4, CDKN1A, CES1, CES1P1, CHEK1, CHEK2, CHRM1, CHRM2, CHRM3, CHRM4, CHRM5, CHRNA2, CHUK, CLDN4, COL1A1, COL3A1, CRP, CTRB1, CTRB2, CTSD, CXCL1, CXCL10, CXCL11, CXCL2,
CXCL3, CYP19A1, CYP1A1, CYP1A2, CYP1B1, DCAF5, DGAT2, DIO1, DPP4, DRD1, DUOX2, E2F1, E2F2, EGF, EGFR, EIF6, ELK1, ERBB2, ERBB3, ESR1, ESR2, F3, F7, FASN, FN1,
FOS, FOSL2, GABRA1, GJA1, GOT1, GRIA2, GSK3B, GSR, GSTM1, GSTM2, GSTM5, GSTP1, HAS2, HIF1A, HK2, HMGCR, HMOX1, HSF1, HSP90AA1, HSP90AA4P, HSPA5, HSPB1, HTR2A, HTR3A, ICAM1,
IFNG, IGF2, IGFBP3, IKBKB, IL10, IL1A, IL1B, IL2, IL4, IL6, INSR, IRF1, ITM2C, JUN, KCNH2, KDR, LACTBL1, LBP, LDLR, LTA4H, LYZ, MAOA, MAOB, MAP2, MAPK1,
MAPK10, MAPK14, MAPK3, MAPK8, MCL1, MET, MGAM, MMP1, MMP2, MMP3, MMP9, MPO, MT-ND6, MTTP, NCF1, NCF1B, NCF1C, NCOA1, NCOA2, NFE2L2, NFKBIA, NKX3-1, NOS1AP, NOS2, NOS3,
NPEPPS, NQO1, NR1I2, NR1I3, NR3C1, NR3C2, ODC1, OLR1, OPRD1, OPRM1, PARP1, PCNA, PCOLCE, PDE3A, PKIA, PLAT, PLAU, PLB1, PON1, POR, PPARA, PPARD, PPARG, PRKCA, PRKCB,
PRKCD, PRKCE, PRSS1, PRSS2, PRSS3, PRSS3P2, PSMD3, PTGER3, PTGS1, PTGS2, PYGM, RASA1, RASSF1, RB1, RELA, RUNX1T1, RUNX2, RXRA, RXRB, SCN5A, SELE, SERPIND1, SERPINE1, SIRT1, SLC2A4,
SLC6A2, SLC6A3, SLC6A4, SLPI, SOAT1, SOAT2, SOD1, SPP1, SREBF1, STAT1, STAT3, SULT1E1, TEP1, TGFB1, THBD, TOP1, TOP2A, TOP2B, TP53, UGT1A10, UGT1A7, UGT1A8, UGT1A9, VCAM1, VEGFA,
XDH

Gene list: PMC10289499-ms9-85-2662-s001.xlsx-Sheet2-PGR PGR
Study: PMC10289499
